# ABaraappap

Organism: Caenorhabditis elegans
Source: Alliance of Genome Resources curated wild-type expression

embryonic cell

Genes expressed here (2):
- egl-18 (Putative transcription factor egl-18): (Nematoda Life Stage, in situ reporter) PMID:11532911
- elt-6 (Transcription factor elt-6): (Nematoda Life Stage, in situ reporter) PMID:11532911

Identifier: WBbt:0006286
Parent terms: is a embryonic cell
